Set: H3K36me3_MEL cell line_mm9_2
Species: Mus musculus (genes given as human orthologs)
Database: Harmonizome dataset ENCODE Transcription Factor Binding Site Profiles
Set type: transcription factor binding site profile
Association: gene-transcription factor binding site profile associations by binding of transcription factor near transcription start site of gene in cell line
Measurement: transcription factor DNA-binding by ChIP-seq

Genes (2164):
AUH, C10orf88, CYSTM1, APOBEC2, AGAP3, CAPZA2, CA13, ALDH3A2, CEP63, CISD2, EFTUD2, BRF2, ARRDC2, BZW2, COQ9, DIAPH1, ESYT1, AHSA1, EZH2, CDCP2, AEBP2, EI24, CYB5D1, ARHGEF33, DENND6A,
DBN1, ATE1, DNAJC27, CCNT2, ARL13B, BTAF1, CHRNB1, CTRL, E2F1, CCDC38, ATG4A, C2CD2, CLK2, AGO1, E2F6, CCDC180, AP3B1, ELL3, C11orf42, CD37, CISD3, CDK11B, EEF1A1, CDKN1B, CC2D1A,
ART1, APOO, CTC1, CFLAR, AMIGO1, ABHD3, DEF8, CD81, ACBD5, ARMC7, DAXX, DDOST, AFF3, DNAH10, TMEM250, ALDH18A1, BBOF1, ADAMTS3, CARS1, ILRUN, ARMC2, CD72, DMAP1, AQP1, ERGIC3,
BPGM, CYP51A1, DEPDC7, ANKRD39, CACFD1, CYREN, CHD6, ARHGAP9, CCDC88A, CBX2, ABHD12B, DNAJC5, CCDC32, C1GALT1C1, CA7, ADCY9, CCDC85B, MACIR, FAM174C, EML4, ATP8B3, ELK1, EZR, DPH7, DNAJB2,
CDC42EP3, TRAPPC14, AMPD2, CCDC117, DUSP3, CMC2, DGKZ, VSIR, C1orf74, CCIN, DAG1, CERS4, ARRDC1, CREB3, DEPTOR, CCDC138, ESAM, EPC1, E2F8, CTSZ, EPRS1, ALAS1, CAP1, ABL2, DCTN5,
CD302, BCKDK, ADAMTS4, CAPG, EGLN3, ASF1A, DPP9, BNIP1, EMILIN2, DSTYK, ARHGDIA, DENR, ARHGAP18, CD3E, CIART, CCM2L, CLEC10A, APIP, EARS2, ANKRD28, CIPC, CAMK2G, CASD1, ARPC2, ATP7A,
ERICH4, ABI2, CD48, CNEP1R1, CBFA2T2, EPB41L2, COX18, ATXN1, EML3, B3GNT6, ATG9B, METTL26, ADPRM, DOP1B, ERCC4, CPSF1, CEP290, ERI2, ACLY, CYTH1, ACAT2, ACAD10, AP3S2, C11orf24, CCDC112,
DACH1, BMPR2, CBX1, DNAJB9, DNAAF1, ABCB10, CDC45, DNAJA4, ANAPC7, CLIP2, APTX, AAGAB, ABCB6, AKAP8L, BLOC1S6, COA7, ABHD16B, EXOC4, CALR, CEP41, CSF2RB, BCL7B, EIF3H, DHPS, EIF1,
CTF1, AKAP3, CCNC, ASCC3, AP5M1, BTN1A1, DCAF8, ETV6, DCAF5, AARS1, ACTR8, C5orf63, CD3G, C18orf32, CPNE3, DHX35, CLPX, BAMBI, DNAAF4, CRISP2, EEPD1, DNPH1, AS3MT, COMMD5, DNTT,
CALR3, ANKRD24, DENND5A, EFR3A, ATF6, DGUOK, CITED4, CCR5, BCLAF1, AURKB, DDX51, DUSP14, EXOC5, LRMDA, EXOSC5, AK8, ERGIC1, ANKMY2, AGL, DNAJB3P, BUB3, SVBP, ESF1, ATR, AP5Z1,
EIF4H, RMP64, CARD6, PIERCE2, EMC7, NDUFAF8, CWC27, DET1, ATMIN, CCDC102A, EPN2, ARL16, DHTKD1, CLPB, CTNND1, ATG3, DCUN1D5, DGKD, KNL1, ADCK1, CHMP2A, EPM2A, CCP110, ACSL3, EEF2K,
DHDDS, EDEM2, CXorf38, DPP3, ASNSD1, ARID3A, CYP20A1, ARHGAP35, CFAP276, DHX9, DNMT1, BUB1B, DYNC1I2, DCAF11, BRIP1, CDADC1, CUL9, CZIB, CERT1, CNP, ERCC3, CDC37L1, COPA, CIRSR, CEP55,
ACTR1B, CD69, ACTA2, COMMD2, DCTN2, CACNA1F, COX17, DROSHA, CASP4, CORO1C, DHX15, C2orf81, CCT6A, CD164, ASRGL1, CSDE1, DDX18, BBS2, ARHGAP39, BRME1, CCR3, ZNG1A, AARS2, STUM, CAGE1,
ACTN1, DUSP9, CREBL2, CD7, CYBC1, C8orf33, EIF3K, ENO3, ESCO2, CUEDC1, C17orf78, DNAJC25, DOT1L, EVI5, CLCA1, EXTL2, ATP1A1, BIVM, EIF2B3, CRTC2, EIF2AK3, DOHH, ATM, CCDC12, ABCC4,
DAPK2, ABCB7, DOK3, CYB5R4, DPYSL2, CLEC4A, ENPP4, CERS5, CSRP1, CDIN1, ANKRD10, BAK1, ASH2L, ACP2, BCL2L15, ARF4, DPY19L4, CHCHD1, CHERP, DDX52, CRELD2, ADAT3, EHD4, COQ5, CAPRIN2,
AP2A1, EGLN2, CRIP1, EIF2B1, ADGRE4P, CRBN, CNIH2, CCDC142, ATXN7L3B, GPAT4, HROB, ARL10, COA4, CAMTA1, CEP70, DOP1A, ZC3H11D, CCDC181, DNAJC8, CNPY3, CTPS2, CYCS, CHKA, ACSL1, CNOT8,
ELP2, ARSK, REX1BD, DNTTIP1, C6orf89, DNAJC30, ARHGAP12, CLEC11A, DDX43, CLCF1, CDR2L, CCHCR1, CREG1, ADSS1, CFAP57, ECHS1, APOLD1, CEP128, ACAD11, C1orf53, EMILIN1, ARID5A, CCDC134, DTX3, CRLF3,
APBB3, DLL4, ASPSCR1, RTRAF, ASB13, CHMP3, CENPU, CLCN7, CATSPERD, C1orf21, COPS7A, CEP170, COX6B1, UQCC6, RLIG1, DNA2, ATP9B, ERP44, AMD1, ANKRD55, EML6, CD68, BID, BCL10, CDC20,
F2, DYNLL1, CD200R1, DTNBP1, CNBP, ATP10D, EIF3I, YJU2B, ABHD10, DDHD2, ARL14EPL, EEF2KMT, AK1, DUSP16, B4GALNT2, ARMC8, ATXN2L, ECI2, CTHRC1, AHSG, BCAT2, ATP13A2, CR1L, CSRNP1, CDS2,
CLIP1, CUL5, C19orf53, EIF5A2, BLMH, ANKRD46, CLCN3, ANKRD49, COX7C, EXOG, DAAM1, ARMCX5, ACTL6A, DNAJC21, CDT1, CCDC174, BBX, ATG16L2, C16orf54, ADAMTSL5, ALG13, CCNB1, DEPDC1B, COX15, CEP162,
SAMTOR, CMTM4, CCNJ, COASY, CFAP20, CCDC40, ADIPOR2, ECD, BTC, ACTR3B, CCT6B, ABCA7, CDK2AP2, AP1M2, C3orf18, BCORL1, ELF1, CYTH2, COG2, ASB10, DNM1L, TEPSIN, BMS1, EID1, DNM1,
CCDC39, CFAP68, APPL1, ZFTRAF1, BNIP3, CCDC50, DNAI7, C1orf52, ATXN3, ADD3, KICS2, DEPDC1, C5orf34, CTPS1, CELF1, CENPE, C1orf116, ADM2, ODAD1, CSTF1, ARMC9, DTWD1, DDX47, COQ8B, CAP2,
CYFIP1, AHI1, CEP192, CDC42BPA, EPG5, ATP6AP2, ACTR6, DENND3, ATP2A2, CSNK1G1, EIF3L, ABCE1, EXO5, CYP4B1, AIM2, BAX, EPHX3, ADPRS, ADGRG6, BHLHA15, DHCR7, CYP27A1, EFEMP2, C19orf81, EIF3C,
C1QTNF1, AP3M1, CP, CD320, CTU2, AK3, CTDP1, CISD1, CWF19L1, C21orf91, ADRM1, BCKDHA, ARHGAP25, ADCK2, DSC2, CCDC120, ARFGAP3, ETV4, ANKRD61, ASB7, ARHGEF18, STEEP1, DNASE1L1, BBIP1, CRYZL1,
BOLA1, MIA2, MIDEAS, CHD4, AVEN, CENPN, ABRACL, EMC1, C1orf146, DHODH, CCR1, ARHGEF40, CENPC, DNAJC18, DNAJC7, CPT1C, CFAP206, C18orf54, DEF6, COL1A1, BIRC5, ALKBH2, CDKL2, CLEC16A, CAMK1,
ATP2B4, C16orf86, CCDC34, CAMKMT, BABAM2, DGAT2, B3GNT9, AKR1A1, ENTPD5, ALG8, ADIPOR1, CCS, BBS12, BRPF3, E2F3, CENPL, AGRP, SLF1, ERMP1, CASP3, BTBD16, AK2, B4GALT1, DOCK7, CCDC15,
ATP5F1A, BAHD1, ATP6V0B, ATRAID, DMAC2L, CCDC93, CAT, DTHD1, CACTIN, EXOSC3, CALCOCO1, COQ7, CPSF3, ANAPC16, CINP, CHMP7, CIRBP, CASP9, CASKIN2, COG7, CRIPT, EFNA4, DHRS13, ATXN7, DUSP5,
CCDC9B, COQ8A, EMC10, CKAP2L, ARK2N, BDP1, CARD19, ERLEC1, F2R, EIF4G2, COLGALT1, ERCC1, BSCL2, ANKRD50, CD2BP2, BAG5, EDC4, ADCK5, CA11, DDX31, DNAJB12, CPD, BCL7C, CHMP1A, ATP6V1E2,
APLP1, CMPK1, ABCC10, COPB1, CLUH, EHHADH, CCDC141, ACTR10, CDH16, EMC4, EXOC7, COTL1, VPS26C, BMERB1, ARPC4, CPTP, RBIS, COX11, ANKLE1, DCPH1, DERA, CCDC97, ATP5IF1, CLEC3B, CAMK2N2,
AIFM1, CRTAP, ARID1B, CBR1, ANXA5, CAST, CLCN6, ATPAF1, BTBD7, CDCA7L, CLSTN3, CIMIP6, ETNK2, CYP2U1, DEFB119, CFP, DENND2C, CSF2, ADAM21, CCDC146, C19orf67, CCNA2, DDX39B, DTYMK, CLEC9A,
ATP8A1, CBR4, INTS11, AGTR1, CYLD, AMDHD2, ACO1, TLE5, COMMD6, DNAJB11, ADI1, CD46, ABHD1, CHAC2, ADAMTS13, CRTC3, CCDC116, AIPL1, DMAC2, MRNIP, CUL4B, CLTA, C15orf40, CENPT, BTF3,
ECSIT, ETV5, AMZ2, ADGRG7, CSTPP1, ATF7IP, B2M, CFAP298, ABHD4, ATXN7L2, CPPED1, ERCC6L, DUS3L, AURKAIP1, DCLRE1C, CASP12, ATG2A, DENND1A, DCAF15, BMX, AP1G2, C6orf136, EFCAB10, ENKUR, DBNL,
CCNG2, SELENOH, DDX21, CDKL5, BAG6, ANAPC4, CLCC1, BATF2, AIFM2, AKAP13, CAPN7, AAAS, ELAC2, BTNL10P, CNIH1, DDX50, C2orf69, DPH1, ECHDC1, AGBL2, DQX1, BLOC1S3, BCDIN3D, ARHGEF4, BCAR1,
CDK4, CSNK2B, TMEM266, ATP6V0A1, ERCC2, DDX10, B3GNT1, DCTN3, ABCF2, IFTAP, CTSB, RADX, DCAF12, COQ10B, BARD1, C11orf68, CDR2, ATP6V1B2, ATG4C, CBLB, DOCK9, CTR9, COQ2, CTNNB1, ASAH1,
ELP3, AKIRIN1, ATRN, CDK9, EXOSC4, DDX55, BET1, CDPF1, ACTL9, AKAP10, DDX56, ALOX12B, DDX49, C12orf56, ARID4B, ATG12, CTNNBIP1, CPAP, COA6, DUSP12, BRWD1, SLC49A4, DNAJC4, ETS1, CIZ1,
ADK, DNAAF2, DDX59, CENPA, DEDD2, CSTF2, DCTPP1, DNAI1, CCT3, AOX1, DORIP1, ACSS1, DUSP19, CKAP2, ARIH1, EBNA1BP2, AP2A2, CNOT10, TMEM267, CAMSAP2, AREL1, ADSS2, PRMT2IP, AVL9, CENPF,
C9orf78, DCTN4, DEGS1, AGO2, CYB561D1, CCPG1, CHCHD6, BICDL1, APEX1, CIROZ, ATP5PD, ANKRD26, DGKQ, ENDOD1, DUSP28, ARHGEF25, BZW1, EDA, CAND2, DGLUCY, CNOT7, ATG7, ATRNL1, CDK8, AZI2,
AGGF1, C6orf120, CEP85L, AKR1B1, AKAP9, CCNB2, C1S, DSTN, CDC42EP4, ABHD14B, CEP83, DIS3L2, C2CD2L, BAG3, CLN3, ACADM, CAPZA1, ETV3, ADAM15, CHRAC1, CDC42, DCP2, APBA1, ATXN1L, CD82,
ACOT7, ATP5ME, EMC9, CD86, CARS2, MAIP1, ACAT1, AFF4, CYB5B, CUL2, ABCC6, ARGLU1, VPS50, ANGPT1, APPBP2, AKAP6, ALG10B, CAPRIN1, BTLA, ANAPC13, AMHR2, CCDC28B, ATG101, BPHL, CAB39L,
DIP2B, DDX20, ARL5B, CPNE7, CLOCK, BCCIP, ATF2, CCDC87, ANAPC2, CRK, CLEC4E, CDNF, ABI3, CLNS1A, BCO1, ERCC6, CRYBA4, CDC5L, CXXC1, DENND6B, CD2AP, E2F7, CLEC2D, CHAMP1, DNAJA1,
ATAD1, CAPN1, DDX25, ATL3, ESPL1, EIF2B4, CNTROB, DNAJB7, WDCP, DGKA, FAAP24, DYRK1A, ARL4D, CCNYL1, ETAA1, EIF4E, SPINDOC, ARMC1, ATXN7L1, ARL3, B4GALT6, ANKRD11, CST7, CDC16, CELF5,
CEP89, AP5B1, DPY19L1, APOOL, ABI1, AQR, DPAGT1, CD55, CD248, ELF2, ARPC1A, ABT1, EXTL3, COQ3, DNAJC24, CNNM4, ANKZF1, EHMT1, CDC34, ATF7, CHD8, ODR4, DNAAF9, C6orf141, ABLIM3,
EME2, ATP6V1A, AKIRIN2, DHX58, AMFR, AFG3L2, AHDC1, ARCN1, ABCA2, CAPN10, EIF1B, COMMD10, CEP152, CNOT6L, BCL3, CBS, ALKBH5, BTBD2, B3GALT4, ENTHD1, ELOVL7, DEPDC5, ARF6, ALDH1L2, EFCAB7,
ANKS1A, AHCY, ACSBG1, C2CD3, CLCA2, ALDH6A1, CACUL1, CHMP5, ADAT2, BORCS7, ACAA2, ALPL, ABCA1, DAZAP1, ARL8B, EPHA1, C5orf22, BATF3, DIO2, DAND5, CFAP100, DAD1, ASCC2, CA6, EXOSC1,
ECE2, CEP104, DACT3, CLK4, CMTR1, CACNB3, EMC2, AIMP1, DPM3, DAP, CENPO, CDV3, COA5, ATP6V1G1, ERC1, ESCO1, ADHFE1, ABHD17C, POLR1G, DPP4, ARL14EP, DOLPP1, EDRF1, EAF2, ECT2,
DHDH, CCDC167, CLHC1, DGCR2, BRMS1L, COPS8, ELF4, CHFR, CTSC, DNAJC22, DHX40, ALG11, TMEM268, COMMD7, CDK2AP1, CLPP, ERAL1, COQ4, CDCA5, C3orf38, E4F1, CMTM3, BRCC3, CCDC171, AVPI1,
ARF3, CNTD1, DUS2, CMTM5, CDH24, ARID3B, ARMCX2, CISH, C12orf57, AGK, DPH5, VMA22, ACBD7, BCL2L13, ALDH16A1, DDI2, BOLA3, BAIAP2, ASB3, DAZAP2, CHD1L, D2HGDH, CCDC28A, AMN1, ELF5,
BRAF, AAR2, APMAP, ALDOA, ATP5MG, ASH1L, CEP44, DLGAP5, BTD, AP3M2, ANKRD42, C3, ALDH4A1, ACER2, ANKRD17, DYNC1H1, ABCF1, CCNG1, CIC, EIF2A, ANKRA2, ACACA, CEACAM18, DRG2, AP2B1,
CTNNBL1, EIF3E, ALG12, B3GALNT2, CEP97, CREBBP, ATG5, ESPN, ALDH8A1, DNMT3A, ACSS2, CROT, ACOT9, BRD9, EIF5A, CASP2, SPMIP4, ABL1, DIMT1, ANP32B, EXOC3, CPQ, DCP1B, ADGRE5, EZH1,
CAPN8, CDC27, ATG14, CUEDC2, CA5B, CD226, ARHGAP21, CTBS, ARTN, EED, EXOC1, EMP3, ANAPC5, CCDC77, ARHGAP10, EIF3M, EML5, AASDH, ARIH2, C2orf42, CAPNS1, CHURC1, DGAT1, SPACA9, ABHD12,
ATP5MC3, ACSF2, CDIP1, C19orf44, ADAMTS10, CDK18, ATP6V0E1, EIF2AK4, ATG9A, C6orf47, CUTA, CCZ1, CRYZ, DPH6, ERG28, DCTN1, CDK10, ARMH3, COG1, CDKN2AIP, CFAP418, APH1A, CLASP1, EPB41, CHST12,
NKAPD1, DMXL2, CA1, DZIP3, CDC42EP1, CLYBL, CORO1B, EFHD2, ASB15, ADAM17, ENTPD4, CCDC25, ESS2, AASDHPPT, ANKRD33B, EBP, ASTE1, ATP2B1, COQ6, CEP112, CHAC1, DIP2A, ASPH, ANXA6, CREBRF,
BRD7, ADA, CD1D, AP2S1, CPA1, ATP11B, DCAKD, C3AR1, EXOC6B, CRB1, AP1S1, BUD13, CATSPER2, CDC14B, CEP85, CUL7, AGER, ACTMAP, ABTB2, ADAM22, ATG16L1, AGO3, C1orf50, ATL2, C1orf162,
FAM241A, C1RL, CCDC137, CCDC159, CTSO, BRF1, ANKLE2, CDA, ADPRH, DCAF10, DBT, BDH2, DHX30, ARPC5, ACBD6, MOSMO, CD151, CROCC, CREB3L4, AEN, CDAN1, ANKRD40, A3GALT2, C1orf174, CCNI,
AKNA, ADAM9, CLDN9, CYB5D2, CDH10, CENPQ, ALKBH8, CLDN25, DES, BCLAF3, CASC3, COG4, EPM2AIP1, CDKL3, DOCK8, ADAMTS6, ATP6AP1, A4GNT, CSNK1E, DAPP1, C22orf23, MISO1, ACOX3, ABCC5, AGFG2,
CHST14, C12orf43, DUOXA1, CSRNP2, CALML3, MTRES1, ACTR3, CFAP52, MTRFR, ELP6, CLK1, DMTF1, BNIP3L, CHMP2B, INTS15, CDC42EP2, ACER3, IL40, EGLN1, AP1AR, ATP11A, DNAL1, BBS5, CHUK, CFAP70,
CKS2, DCAF13, C2orf68, DYRK2, CGRRF1, DHX38, EEA1, CNBD2, DYNLT3, CELF3, DPF3, RIGI, CAMKV, CIAO1, UTP25, DHX37, CABIN1, DBNDD2, ELP4, AGTPBP1, EXD2, CSPP1, ADH5, ACOT8, CHD2,
DENND2D, ENPP5, INAVA, BAG2, APEH, ENKD1, ARNT, DNAJC16, CYP4X1, DNTTIP2, CRB3, CALM1, ALG1, ALG9, CCNH, BRAP, DNLZ, ADORA3, CIB2, CASS4, ATG10, C2CD5, ALDH7A1, DDX11, C15orf62,
ARMH1, APOF, C8orf76, EXOC6, MICOS13, COX16, C18ORF21, ARHGAP15, AMBRA1, DLEC1, ABHD11, ANO10, ESRRA, COPS2, ATP5F1B, CREBZF, DARS1, AZIN1, COA3, DOCK10, APH1B, ANLN, CHST11, BCAS2, CHN1,
CBL, DTNB, CASK, CCDC85C, EML2, ACAD9, CPLANE1, CDK12, CLDN6, NOCT, CDC7, DAPK3, ANKRD37, CYP17A1, DAGLB, BMP8A, B3GNT3, ENO2, ERAP1, CCDC51, EIF2S3, CST3, ATP1B3, ADNP, ASPA,
DNAJB6, EIF4EBP1, ARID4A, EFL1, ATP13A3, CFI, CNOT2, CYP4F2, COG3, ANXA7, DDAH2, CHPT1, EHD1, AIP, CTXN1, COL17A1, ABHD14A, ENOX2, DSEL, ALS2, DPCD, DNAJC13, ACYP2, DUSP13B, AP1S2,
BRMS1, CDK17, ARAF, DHX36, BLZF1, DKKL1, CCAR2, CPXCR1, DCP1A, ALPK3, DDT, DNAJB14, DERL2, CARF, CLN5, EIF5, ANAPC1, CANT1, ERCC6L2, CEBPZ, DVL2, EFCAB8, BIRC6, ARFGEF1, BFAR,
TASL, ATP5MF, B3GAT3, CDK2, DGKE, EFR3B, CD74, C11orf58, DNAH1, CGN, DHRS4, EME1, DCUN1D2, DOK2, ALDH5A1, ATP13A1, ANKRD36, ART4, BAZ2B, DRAP1, ATP6V1E1, CHLSN, DNAJC12, CEP350, SPOUT1,
DNALI1, COPS3, ACAP2, CAMKK2, CNDP2, ACADSB, FMC1, ADO, CPXM1, CD80, EPS15, AHSA2P, FERRY3, EEFSEC, DTX3L, ANKS3, ACTRT3, ATP6V1C1, DHX29, CDCA8, ARFIP1, BTNL2, B4GALT7, ELL, ANTXR2,
FAAP20, EIF1AX, CCR2, AGPAT4, CRNKL1, ADAM10, CCDC71, ACVR2A, CHCHD5, ARHGEF11, EXT1, EDEM1, ATG13, DNAAF5, C1QTNF2, CDK20, DOCK2, CEP68, CEBPE, ARFIP2, DDA1, TRMO, PHAF1, CXorf65, AHCYL2,
ANXA11, CNOT11, EIF4G3, EVI5L, AGR2, CTSE, CASP8AP2, CTSW, COPS7B, ATF1, B3GNT2, CHMP4B, ARHGAP1, EEF1D, CCND3, C19orf47, EIF2S2, CDKN3, CEP295, CAMSAP3, APOE, BAP1, ARF5, CENPH, CELF6,
QTGAL, BRPF1, NAXD, ELOVL5, DLX2, ACY3, EXD1, ESD, CFDP1, ALG3, DCBLD2, CHPF, CYTH4, DHX33, CLRN3, AP4E1, ERLIN2, ATRX, RIOX1, CEBPG, ATOX1, BAZ1B, C1R, CRLS1, CHIT1,
ADGRG5, CRADD, EMSY, COPG1, ARHGAP33, BIRC3, AMDHD1, CCM2, CAPZB, ALPK1, CNIH4, DDX27, CCDC43, CCNB1IP1, CCDC86, B4GALT3, DPY19L3, DNAJA3, BRAT1, DPP7, CENPM, COMMD8, BTK, BUB1, DYNC1LI1,
CMTR2, EIF6, CCDC22, C19orf12, DNAAF19, ELMOD2, BTBD10, ACOT2, ERICH1, AARSD1, CD44, CIDEB, APC, ETFA, COX5B, CSF2RBP1, EIF3J, ARMC10, DDX19B, AKR1E2, CDK5RAP2, C19orf38, DUS4L, C19orf25, COPS5,
DUSP2, ARMC5, CPA3, CEP15, APLF, BRICD5, GET3, ARV1, CREB3L3, CHEK1, EMC3, CCDC127, ACTN4, CNPY2, C1orf54, RMC1, COMMD4, ARL5A, DDX6, BCAS3, ACYP1, DFFB, DCAF7, ERCC8, AKAP11,
CLINT1, CCT8, EPB41L5, EDF1, ANKRD35, BLOC1S5, DONSON, CPOX, ARL2BP, APOA1, EP300, ATP6V1F, CTU1, AATF, ACOT6, BORCS6, AKR7A2, APOBR, CBX6, DENND1C, C9orf85, DDB2, CD180, B4GALNT1, DRD3,
CLASP2, AP1G1, ARHGAP4, BBS4, DPEP2, CCDC66, C20orf173, UQCC4, CASP6, COX10, CD99L2, DDX17, CWC15, ATXN10, CTH, EYA3, DOCK4, ATP2C1, CUL1, CHD1, BABAM1, ANKRD2, KYAT3, ATN1, C1D,
DCPS, IHO1, DNAJC3, ARHGAP26, ADAT1, BAG1, CEP72, BNIP2, CDKL4, COPG2, ABCA5, CFL2, BRD1, HDHD5, ANKRD13B, ATP6V0C, CCSER2, AGTRAP, AVIL, CXCL5, HDIP1, DESI2, EIF2D, CFAP210, ANKRD63,
DLAT, ABCD4, CD3D, DENND4B, CCDC18, COG5, CHCHD2, ACTN3, ANP32E, ABCG4, CD53, EOGT, ANAPC10, CREB1, DMWD, DNASE2B, CD200R1L, ARL6IP4, B3GNT8, CENPS, DOK1, COPZ1, CBFB, ECI1, ABCD3,
CHM, ELOVL3, ARHGEF1, AGA, ADAP1, ALDH1B1, CACYBP, APBA3, ARL11, CLDN14, EHD2, ERN1, EIF5B, BMF, CPT2, ECM1, AP3D1, DIS3L, RIMOC1, ARHGAP19, ADORA2B, CBX8, CETN3, CLDND2, ABHD16A,
CD300LF, CWC25, ACP5, ARHGDIG, ASCC1, DIABLO, C14orf93, ADRA1A, B3GNT4, DFFA, ATP2A3, ARL2, BCS1L, CBLL1, ANKRD54, ERV3-1, COPRS, CRCP, CSNK2A2, CLCN5, CKLF, APBB1IP, ASL, CDC123, CCNDBP1,
CHEK2, ALDH1A1, DCAF4, CMC1, BCAP29, CENPW, CEBPB, CDK19, ATL1, COX6C, DRG1, EHBP1L1, AP3S1, ATF6B, CEP135, DTD1, CXCL2, ATP5MC1, ANKRD16, ATRIP, PGGHG, CDK13, ENGASE, CD52, CFAP410,
CTSL, DNAJC17, C8orf58, AMD1P2, CHTF18, CDKN2C, COG6, CIAPIN1, AP5S1, B4GALT5, ENDOV, EPB42, CUTC, CXCR1, CEP250, BTBD19, BPNT1, DHX57, CDC25B, FIRRM, AIRIM, C5orf15, ASCL5, AKT3, CSTF3,
CDK5R1, CENPV, ATAT1, WASHC3, ERICH6, CHAF1A, ASB6, CDKN2B, ADSL, ASTL, DMXL1, CLSPN, CYB561A3, CLN6, DHX34, ACP1, DDX23, AIMP2, CDC40, COMMD9, COX6A2, DXO, AACS, CUL3, ARHGEF9,
DHFR, CHP1, AKAP8, APEX2, DCTN6, CTBP2, DUS1L, DBR1, BRI3BP, DPM2, AP4M1, BRDT, CCNY, CFAP119, CFAP53, DSCC1, TEDC2, ATP5F1E, BEND3, ATP5PO, CC2D1B, CSNK1A1, EFCAB14, C8G, CHSY1,
EID2B, EIF2AK2, CIT, DENND1B, ABCF3, CSTB, CTNNA1, COA8, DLST, ABCB4, CHCHD3, ENO1, DNAJC1, BRCA2, C5orf24, ADNP2, CPEB4, CSNK1G3, CNR2, CCAR1, YJU2, AKNAD1, CECR2, DDIT3, BOLA2,
ANGPTL4, COX7A2L, CTCF, DDX28, DHX8, ACAD8, CLN8, CEP78, EXOSC10, ERO1B, CLEC12A, ARFGAP1, CDC25C, AGBL5, CYB5R3, ARPC5L, ETFB, ARAP1, CCDC61, CCT5, GON7, DUT, DARS2, CLCA4, CHKB,
CENPK, COPB2, DESI1, DDR1, COPE, CFAP77, SOFU1, E2F5, DBX2, EVA1C, DDX3Y, CNPY4, AIFM3, C1GALT1, DTWD2, ADISSP, ACTG2, CBY1, BCL9, ABCB8, APPL2, DYNLRB1, BLOC1S4, DEXI, CFAP96,
ACSL4, CCRL2, EPHB6, ATXN2, C1orf35, BACH1, CD59, ANAPC15, DDX3X, KASH5, CENPP, EIF2B2, ABCC2, C7orf25, CEP19, ALOX5AP, DDRGK1, HIKESHI, BICD2, APOBEC1, AFMID, ESPNL, CABYR, ART3, TSLIG2,
CMSS1, ARL6IP1, CDK6, CTNNA3, CYB561D2, DCAF17, ARF1, CAMTA2, DOK4, ATF4, CCDC62, BCL2L1, ATAD3A, EPOR, DALRD3, ESR1, ACAA1, EDC3, AFG3L1P, DNPEP, ENTPD6, DCK, DMPK, CD276, APRT,
KAT14, CCDC88B, C17orf75, SELENOI, BMPR1A, C11orf91, CENPI, BACC1, DIAPH3, COPS4, CLIC4, ADAM8, EIF4E2, BOD1, EBPL, SPRING1, ARPC3, CETN2, ACOT13, MAPDA, DHX16, APOBEC3B, ELMOD3, BTBD8, CWF19L2,
NOPCHAP1, CHD9, DLG4, CHID1, CENATAC, ERCC5, C4orf33, ALKBH4, AKAP7, CBARP, DDX46, ERI3, BLVRA, ALDH9A1
